# GATAD2A human tf ARCHS4 coexpression

Organism: Homo sapiens
Source: Enrichr library ARCHS4 TFs Coexp
Set type: genes whose expression correlates most with the named gene across public RNA-seq samples
Resource: http://amp.pharm.mssm.edu/archs4

Genes (299):
ABL1, ACIN1, ACTN4, AKT1, AKT1S1, ALYREF, ANAPC2, ANKRD52, ANP32A, AP1B1, AP3D1, APH1A, ARFGAP1, ARHGDIA, ARHGEF18, ARHGEF2, ATAD3A, ATP13A1, ATXN2L, ATXN7L3, AXIN1, BAG6, BAX, BAZ2A, BCL9L,
BLTP2, BOP1, BTBD2, CAD, CALR, CAPN15, CARM1, CCAR2, CCDC71, CDC37, CENPB, CHAF1A, CHD4, CHD8, CHERP, CHTF8, CIC, CIZ1, CLUH, CNOT1, CNOT3, CPSF1, CPSF7, CSK, CSNK1G2,
CTDP1, DAZAP1, DCAF15, DDX23, DDX54, DHX34, DHX37, DHX38, DIAPH1, DLST, DNM2, DOT1L, DUS1L, EDC4, EEF2, EIF3B, EIF4G1, EIF4H, EIF5A, EMD, ENTR1, EPHB4, ERF, FBRS, FBRSL1,
FBXL19, FLII, FLNA, FOXK2, FOXM1, FSCN1, FUS, FZR1, GAK, GANAB, GCN1, GLYR1, GNAI2, GNB1, GNB2, GRK2, GRK6, GTF3C1, H2AX, HCFC1, HDGF, HIRA, HNRNPAB, HNRNPL, HNRNPM,
HNRNPUL1, HNRNPUL2, HNRNPUL2-BSCL2, HTT, HUWE1, HYOU1, ILF3, IMPDH1, INCENP, INO80E, INPPL1, INTS1, IPO4, IRAK1, ISY1-RAB43, KDM5C, KHSRP, KIAA2013, KIFC1, KLF16, KMT2B, KMT2D, KPNB1, LARP1, LASP1,
LDB1, LMNB1, LMNB2, LONP1, LRFN4, MAML1, MAPKAPK2, MARK2, MAZ, MCM2, MCM3AP, MED12, MED15, MEN1, MEPCE, MINK1, MOGS, MSN, MTA1, MTA2, MTOR, MYBBP1A, MYBL2, MYH9, MYO9B,
NACC1, NCAPD2, NCOR2, NDOR1, NELFB, NEURL4, NOC2L, NOP14, NOP9, NUP153, NUP188, NUP205, NUP210, OGFR, PABPC1, PABPC4, PACS1, PBX2, PCNX3, PES1, PHF19, PIEZO1, PIP5K1A, PKN1, PLCB3,
PNPLA6, POLD1, POLG, POLR2A, POLRMT, POM121, POM121C, PPAN, PPP1R12C, PPP1R14B, PPP1R9B, PPP6R1, PRKCSH, PRPF19, PRPF8, PRR12, PRRC2A, PSMD3, PTPN23, RAB1B, RAB35, RAB5C, RABL6, RAD23B, RAPGEF1,
RAVER1, RCC1, RCC2, RECQL4, REXO1, RNF40, RNF44, RPL28, RPS6KA4, RPTOR, RTEL1, SART1, SBF1, SBNO2, SCAF1, SCRIB, SDF4, SEC16A, SENP3, SEPTIN9, SERBP1, SETD1A, SF1, SF3A1, SF3A2,
SF3B2, SH3BP1, SH3BP5L, SH3GL1, SKI, SLC1A5, SLC4A2, SLC7A1, SMARCD1, SMARCD2, SMG5, SMPD4, SNAPC4, SND1, SNRNP200, SNRNP70, SPINDOC, SRCAP, SREBF2, SRF, SRRM2, SRRT, SRSF1, SSRP1, STK11,
STRN4, SUPT6H, SYMPK, SZRD1, TAF15, TAOK2, TCF3, TCOF1, TELO2, TFDP1, TGFB1, TKT, TLN1, TMEM250, TMEM259, TOMM40, TRAF7, TRAPPC10, TRIM28, TRRAP, TTLL12, U2AF2, UBE2M, UBE2S, UBTF,
UPF1, USF2, USP19, USP36, USP5, VARS1, VASP, WDR1, WDR5, WIZ, XAB2, XPO6, YBX1, YKT6, ZBTB12, ZC3H7B, ZDHHC5, ZNF282, ZNF316, ZNF592, ZNF598, ZNF777, ZNF787, ZNF865
